Organism: Homo sapiens
Source: Enrichr library Rummagene signatures
Set type: gene sets mined from supplementary tables of open-access papers
Resource: https://rummagene.com/

Labelled up (136):
RNF166, FAM20A, KLF6, CD177, CACNG2, PAQR4, IER3, H2AC18, TMEM38A, NAA60, TRPM3, SIRPA, LILRA5, CCND3, RAB7A, COPS7A, TP53I11, CAPN13, MICB, SDR9C7, NADK, RFNG, TSPAN14, CREB5, LILRB1,
RNF24, FOSL1, CAMTA2, MSRB3, DOK1, NDEL1, PPP1R11, H2AC19, FOSL2, KIAA0930, PNPLA2, TRIM7, EXOC3L4, ADORA2A, RAB1B, MYD88, CD59, ECE1, LILRB2, CORO1B, NFAM1, STAT3, RAB31, CAPN1, TRPM2,
PADI2, GALNT14, GALNS, SNX20, EHD1, ATP2A3, SLIT3, KCNC1, LILRA3, SEMA3B, GABRB3, TRIOBP, CD82, NCF4, COL26A1, RAB1C, LRP10, SLC8A3, ENTPD6, LILRB5, S100A11, FGF12, ADGRG3, LRATD1, LILRA6,
RAP1GAP, RXRA, GRB10, OGFOD2, ORAI2, HOXC13, IP6K3, CD274, COL9A1, ZMIZ1, ARHGDIA, BCKDK, AP5B1, GAS7, PXN, FLOT1, ARAF, N4BP1, GAS2L3, LIN7A, LILRA2, LILRA4, TPD52L2, SIGLEC16, LILRA1,
ACOT7, BEST3, CDC42EP3, PLIN5, NKIRAS2, FSTL3, RAB27A, KIF13B, SSH3, PLIN3, KREMEN1, SIGLEC10, HRK, KIRREL2, SOHLH1, SIGLEC11, ANPEP, MICA, CSF1, HSDL2, FBXO6, LRPAP1, EIF4E3, ALPL, GPR17,
SLC35H1, POR, C7, MGST1, GLTP, SNX15, OSCAR, POU2F1, ARPC4, IMPDH1, TRAFD1

Gene set: PMC8044791-Table 6.xls-Figure 5B Node-3 Down-Regulated miRNA And 130 Up-Regulated mRNA Node
Study: PMC8044791
